# aromatic amino acid biosynthetic process

Organism: Saccharomyces cerevisiae S288C
Source: Gene Ontology annotations
Aspect: biological process
Evidence codes: IBA biological aspect of ancestor; IEA electronic annotation; IMP mutant phenotype; RCA reviewed computational analysis

The chemical reactions and pathways resulting in the formation of an amino acid whose structure includes an aromatic ring.

Genes annotated directly (5):
- ARO1 (pentafunctional protein ARO1p): involved in, IEA; RCA
- ARO2 (bifunctional chorismate synthase/riboflavin reductase): involved in, IMP PMID:8971708; IEA; IBA; RCA
- ARO3 (3-deoxy-7-phosphoheptulonate synthase ARO3): involved in, IEA; IBA; RCA
- ARO4 (3-deoxy-7-phosphoheptulonate synthase ARO4): involved in, IEA; IBA; RCA
- ARO7 (chorismate mutase ARO7): involved in, IEA; IBA; RCA

Genes annotated directly: involved in, RCA (8):
- TRP1 (phosphoribosylanthranilate isomerase TRP1)
- ARO9 (aromatic-amino-acid:2-oxoglutarate transaminase)
- PHA2 (prephenate dehydratase PHA2)
- TRP5 (tryptophan synthase TRP5)
- TRP4 (anthranilate phosphoribosyltransferase)
- TYR1 (prephenate dehydrogenase (NADP(+)))
- ARO8 (bifunctional 2-aminoadipate transaminase/aromatic-amino-acid:2-oxoglutarate transaminase)
- TRP3 (bifunctional anthranilate synthase/indole-3-glycerol-phosphate synthase)

Complexes and other annotated entities (1):
- Anthranilate synthase complex: involved in, RCA

Further genes annotated to more specific terms (9):
HIS2, TRP2, ABZ1, HIS1, HIS5, HIS7, HIS4, HIS6, HIS3

Identifier: GO:0009073
Synonyms: aromatic amino acid family anabolism; aromatic amino acid family biosynthesis; aromatic amino acid family formation; aromatic amino acid family synthesis
Parent terms: is a aromatic amino acid metabolic process; is a carboxylic acid biosynthetic process
Child terms with annotated genes: L-histidine biosynthetic process (7); L-tryptophan biosynthetic process (5); L-tyrosine biosynthetic process (4); 4-aminobenzoate biosynthetic process (1); L-phenylalanine biosynthetic process (4)
